Joubert syndrome 22
Homo sapiens, Rat Genome Database disease ontology annotations

A Joubert syndrome that has material basis in homozygous mutation in the PDE6D gene on chromosome 2q37.

Identifier: DOID:0110991
Synonyms: JBTS22; PDE6D-RELATED CONDITION
Parent terms: is a Joubert syndrome
Evidence codes: IAGP association of genotype and phenotype

Genes annotated directly (1):
- PDE6D (phosphodiesterase 6D): IAGP from ClinVar; IAGP from OMIM; IAGP from ClinVar PMID:17496142; 3 more
